Phenotype: resistance to chemicals: increased (climbazole)
Species: Saccharomyces cerevisiae S288C
Database: Saccharomyces Genome Database phenotype annotations
Parent terms: is a resistance to chemicals: increased

Genes whose perturbation gives this phenotype (1):
- PDR5 (ATP-binding cassette multidrug transporter PDR5): activation, classical genetics PMID:31294884; reduction of function, classical genetics PMID:31757931; reduction of function, classical genetics, same increase in resistance as pdr5-S837A and pdr5-S854A mutants PMID:31757931
